microRNA set: GGAGAAC
Species: Mus musculus
Database: miEAA, miRBase Seed family mature

microRNAs (2):
- mmu-miR-6991-5p
- mmu-miR-12190-3p
